ZNF841 (zinc finger protein 841)
Homo sapiens, ChEA3 tissue library, osteoblast

Content: genes co-expressed with the factor in samples of this tissue

Co-expressed genes (300):
PDCD6IP, AGO4, PFN1P2, GOLGB1, ZNF44, KIAA0753, ZNF117, ERV3-1, GON4L, NPIPB4, BRAF, ZNF160, CCDC191, LINC01347, UBN2, AC024560.3, NPHP3, USP35, NBPF12, HEATR5B, WSB1, DMTF1, TMEM131, GLG1, LRP2BP,
MON2, ZNF528, BCLAF3, ZNF432, PTTG1IP, ZMYM6, KMT2E, KRIT1, ASAP2, RUFY3, PPIP5K1, GCC2, PLGLB1, DOCK5, HHIPL1, RNPC3, ZNF224, BRD10, GPR135, ZNF135, SH3YL1, DNAH1, POLI, RP11-632K20.7, ZBTB1,
CTBS, KDM4C, ESR1, SLC35A3, STT3B, SCAND2P, OSMR, TRAM2, AC063976.7, LMLN, RIOK3, CTD-2245F17.3, RCOR3, SLC25A36, KLC1, KLHL27, NHLRC3, ZNF761, SEC61A2, LONP2, SKIL, TRIP11, AAK1, ERCC5, MLH3,
GALC, SLC16A4, ZNF605, ZNF234, GOLM2, ZKSCAN1, HERC2P9, FNDC3B, ZNF84, ATOSA, RAB11FIP1P1, TSC1, SNX25, UBE2Q2P1, NFAT5, PRSS53, ANKIB1, ZFYVE28, ZNF780B, TTC14, PCNX4, INO80D, OGT, ANKRD12, ZNF701,
ATXN7, CLDN12, ITSN2, ZNF337, ZNF470, FNBP4, GOLGA1, TTC13, ZDHHC21, ZNF83, PLEKHH2, SMG1P7, TTC3, EIF2AK3, ARFGEF1, ACAD11, SS18, ABCA2, BMS1P1, RELCH, PAN3, TEP1, TMEM260, ZNF514, TRPC1,
AKAP9, EFCAB13, LRRC37A3, EPG5, SPIRE1, GS1-124K5.2, GLS, MED23, RP11-504P24.3, DDHD1, WDFY3, N4BP2L2, DCAF5, FAP, CDC16, ZNF333, CRIM1, ZC3H11A, ARID4A, ZXDC, ZNF441, ZNF587, ITGB5, KCTD18, ZNF248,
HERC4, SPPL2A, LRRC37A16P, ZNF12, ZSCAN30, CDK13, ZNF638, DHX32, IFT172, MPDZ, TMPRSS9, SLC41A2, SOS1, ZNF667, GPATCH2L, BTAF1, DNAJC16, MZF1, CCNT2, RP11-568K15.1, ZNF577, ADAM10, FANK1, ZNF404, NKTR,
TCP11L1, CHD9, CLTCL1, CYP2E1, INTS3, ANKMY1, ZXDB, RP11-419C5.2, BIVM-ERCC5, ZNF596, CRYBG3, EPDR1, ZSCAN18, TARBP1, AKAP11, SH3BP5, MAP1A, ZNF23, TAF1, TP53BP1, UBE4A, SPG11, RASSF9, CAPRIN2, WDR26,
CFAP44, ACOX2, SAMD8, IQSEC1, RAB3GAP2, OGA, RABGEF1, MARF1, ADGRL2, ZNF91, RGPD6, ARHGEF6, MAPK10, PLXNA3, SKAP2, SEL1L, VWA8, ZKSCAN8, POLR1HASP, RUFY2, DOP1A, PHKB, CTSO, DORIP1, CRMP1,
NCSTN, AOPEP, ZFC3H1, GOLGA8N, NBPF11, TRIM66, FKBP9, FAT1, MYSM1, ZNF18, GPBP1L1, EP400P1, CLIP1, DEPTOR, CCDC144BP, NRBP2, USP40, UVSSA, SH3GL1P1, UGGT2, ZNF773, ZNF419, TMEM67, RP4-631H13.6, EEA1,
TRAPPC11, DNAJC10, FHIP1B, NBPF15, RALGAPB, RAB2B, DENND6B, CTAGE8, AFF4, ZNF700, OSBPL3, PBLD, HMBOX1, ZNF800, KATNIP, DMXL2, HYDIN2, DMXL1, ZNF251, ZNF320, PCYOX1, EZH1, ATG14, RP11-295P9.13, DUSP18,
WASH5P, TLR6, PRSS23, KIF16B, ZNF417, FAM231D, ANKRD26, CASK, CHIC1, ZNF225, ZFP90, ARHGAP32, PHC3, DCUN1D4, TBC1D24, FUCA1, TTC21A, GALNT11, KIF3A, SPOPL, ZNF148, SLC13A4, IL13RA1, CMTR2, MAP4K5
